# acyl-CoA oxidase activity (GO:0003997)

Organism: Homo sapiens
Source: miEAA, GO Annotations indirect mature

microRNAs (111):
hsa-miR-6134, hsa-miR-491-5p, hsa-miR-6511a-5p, hsa-miR-650, hsa-miR-339-5p, hsa-miR-383-3p, hsa-miR-6769a-5p, hsa-miR-93-5p, hsa-miR-6795-5p, hsa-miR-4433a-3p, hsa-miR-6807-5p, hsa-miR-5699-3p, hsa-miR-1827, hsa-miR-216a-5p, hsa-miR-526b-3p, hsa-miR-302f, hsa-miR-3926, hsa-miR-328-5p, hsa-miR-1228-3p, hsa-miR-3165, hsa-miR-6787-3p, hsa-miR-6516-5p, hsa-miR-15b-5p, hsa-miR-5004-3p, hsa-miR-619-5p,
hsa-miR-7977, hsa-miR-219b-3p, hsa-miR-450a-1-3p, hsa-miR-195-5p, hsa-miR-4483, hsa-miR-24-3p, hsa-miR-92b-5p, hsa-miR-302a-3p, hsa-miR-3190-5p, hsa-miR-4747-5p, hsa-miR-1234-3p, hsa-miR-6887-5p, hsa-miR-4472, hsa-miR-365b-3p, hsa-miR-342-3p, hsa-miR-615-3p, hsa-miR-520g-3p, hsa-miR-372-3p, hsa-miR-6849-3p, hsa-miR-520a-3p, hsa-miR-365a-3p, hsa-miR-20b-5p, hsa-miR-4649-3p, hsa-miR-7109-5p, hsa-miR-155-5p,
hsa-miR-4474-3p, hsa-miR-186-3p, hsa-miR-3122, hsa-miR-106a-5p, hsa-miR-3151-5p, hsa-miR-302b-3p, hsa-miR-6499-3p, hsa-miR-3612, hsa-miR-16-5p, hsa-miR-150-5p, hsa-miR-17-5p, hsa-miR-302c-3p, hsa-miR-6885-5p, hsa-miR-153-5p, hsa-miR-519d-3p, hsa-miR-363-5p, hsa-miR-6771-3p, hsa-miR-1247-3p, hsa-miR-548s, hsa-miR-3919, hsa-miR-6788-3p, hsa-miR-106b-5p, hsa-miR-2467-3p, hsa-miR-6748-5p, hsa-miR-7855-5p,
hsa-miR-3123, hsa-miR-6796-5p, hsa-miR-6778-3p, hsa-miR-4768-3p, hsa-miR-6513-5p, hsa-miR-520f-3p, hsa-miR-3913-5p, hsa-miR-595, hsa-miR-455-3p, hsa-miR-5196-5p, hsa-miR-887-5p, hsa-miR-15a-5p, hsa-miR-636, hsa-miR-520c-3p, hsa-miR-373-3p, hsa-miR-6745, hsa-miR-4665-3p, hsa-miR-4284, hsa-miR-302e, hsa-miR-216b-5p, hsa-miR-1910-3p, hsa-miR-4447, hsa-miR-3065-3p, hsa-miR-302d-3p, hsa-miR-6769b-5p,
hsa-miR-7107-5p, hsa-miR-4421, hsa-miR-520b-3p, hsa-miR-520d-3p, hsa-miR-6742-5p, hsa-miR-6766-5p, hsa-miR-6756-5p, hsa-miR-20a-5p, hsa-miR-520h, hsa-miR-1293, hsa-miR-520e-3p
